pyruvate kinase activity
Dictyostelium discoideum, Gene Ontology annotations

Catalysis of the reaction: ADP + H+ + phosphoenolpyruvate = ATP + pyruvate.

Identifier: GO:0004743
Parent terms: is a phosphotransferase activity, alcohol group as acceptor
Aspect: molecular function
Evidence codes: IBA biological aspect of ancestor; IEA electronic annotation

Genes annotated directly (1):
- pyk (phosphoenolpyruvate kinase): enables, IEA; IBA
